Organism: Danio rerio
Source: ZFIN single-gene phenotypes, by affected structure or process
Aspect: biological process

Genes whose perturbation gives this phenotype (7):
- itga5 (integrin subunit alpha 5): (decreased occurrence) itga5<kt451/kt451> ZDB-PUB-190113-21; (decreased occurrence) itga5<kt451/+> ZDB-PUB-190113-21
- itgb1b (integrin subunit beta 1b): (decreased occurrence) m1230Tg; mu286Tg + MO4-itgb1b ZDB-PUB-190113-21
- pkd2 (polycystic kidney disease 2): (decreased occurrence) pkd2<tc321/tc321> ZDB-PUB-160726-3; (decreased occurrence) pkd2<tc321/tc321>; ubs10Tg ZDB-PUB-160726-3
- pou6f1 (POU class 6 homeobox 1): (decreased process quality) AB + MO1-pou6f1 ZDB-PUB-181118-6
- smarce1 (SWI/SNF related BAF chromatin remodeling complex subunit E1): (decreased occurrence) smarce1<una1/una1> ZDB-PUB-181020-23
- tln1 (talin 1): (decreased occurrence) m1230Tg; mu286Tg + MO2-tln1 ZDB-PUB-190113-21
- trpv4 (transient receptor potential cation channel, subfamily V, member 4): (decreased occurrence) trpv4<sa1671/sa1671> ZDB-PUB-160726-3; (decreased occurrence) trpv4<sa1671/sa1671>; ubs10Tg ZDB-PUB-160726-3

Phenotype: atrioventricular canal morphogenesis
The developmental process by which an atrioventricular canal is generated and organized.
Identifier: GO:1905222
Synonyms: atrial canal morphogenesis; atrio-ventricular canal morphogenesis; AV canal morphogenesis; AVC morphogenesis
Parent terms: is a anatomical structure morphogenesis; part of atrioventricular canal development
